Gene list: KMS-27
Species: Homo sapiens
Database: Enrichr library DepMap WG CRISPR Screens Broad CellLines 2019
Set type: genes whose CRISPR knockout reduces the fitness of a cancer cell line
Resource: https://depmap.org/

Genes (548):
H2BC18, MRPL24, PHIP, EMC2, LLPH, H2BC10, AGO2, ACLY, POM121C, UBE2G2, GTF2H5, CEP68, UVSSA, C8orf33, HDAC1, ZNF625, CTAGE9, MED31, EMC6, RAC3, ELOF1, ARID1A, BATF3, TLCD1, PRSS50,
HES2, PTMA, USP6, MAML1, HYDIN, TMEM167A, TADA2B, DLD, NAGLU, UXS1, INO80D, NIPBL, CNEP1R1, THAP3, FGFR1OP2, OAT, DUSP22, ZNF174, UPK2, FBXO47, VKORC1L1, H2AC14, CREB1, LCMT1, UBIAD1,
NSRP1, FAM120A2P, NRAS, UFC1, ZPBP2, CBFB, ZNF71, ALG3, MTHFD1, SCNM1, WDR59, ELAVL1, SMARCD1, DCAF6, GLS, CCDC134, CRAMP1, CLK2, TAF12, TTC7A, NAMPT, TMEM127, UROS, EFR3A, ZSWIM7,
PAGR1, ZNF638, P3H1, WDR54, MED23, DDN, SPMIP3, ACTR3, ERCC4, SDHAF4, KLF7, CAD, ASCC1, VPS72, ITPK1, ADSS2, MARCHF5, CSNK2A1, ZNF695, NCOA5, BRPF1, SUCLG1, SELENOK, GART, MSI2,
AUP1, RPP25L, GON7, TESK1, OVOL2, KHDRBS1, ARID3A, SLC25A18, ALG9, SGPP1, TIAL1, TEPSIN, MYCBP, FGD5, COIL, LIN52, ERCC5, ESPN, SIK3, CHTOP, PGPEP1, SLC22A17, OST4, TXNDC17, ELOA,
IMPA2, ROCK1, HK2, DGKE, FUS, KRIT1, MAPK6, WRAP53, PGP, STMN1, IBA57, LENG1, STN1, TBL1XR1, TP53BP1, STK40, TIPARP, CEBPB, SLC2A1, RANBP1, HNRNPA2B1, FDX1, CBLN1, CENPP, UMPS,
NMNAT1, SP1, CDK8, EXOC2, GPI, MEF2C, ELOVL1, TAF5L, NPM3, KAT7, MED25, PNISR, TAF13, ARMC6, GABPB1, NAA30, NCOR1, VPS54, ARID3B, ZC3HC1, UBE2J1, SLC20A1, UBR2, ASCC3, CDK13,
AMD1, PTTG1, GOLGA6L10, INTS12, CHD8, SHOC2, VPS8, NEK2, PRAM1, MOK, SDHAF1, NEK6, MINDY1, CARM1, OR8B12, MAFG, SYNCRIP, MINDY2, GNPNAT1, RPL13A, MRPL37, TUBA4A, YPEL1, ZNF335, MPZL1,
ALG8, HSD11B1L, KRTAP5-9, TPM4, TMEM87A, DLST, ATP2C1, GOLGA6L6, CNTN2, SMAD7, NUP50, USP28, HSPA8, C19orf25, PRKAR1A, ASPM, C10orf95, HERPUD1, ATP2B4, TAF3, TCF3, SET, LIPT1, SELENOW, GTF2H2,
DPH2, RHOA, TAF6L, LIAS, PGM3, PRODH, SNRPA, IPPK, TFAP4, AHCYL1, RBM33, WBP1L, B4GALT3, MBNL1, STT3B, TMED9, METTL23, HES7, NFE2L2, ATP5PO, GTF3C3, ANKRD11, C16orf86, STK11, TUBD1,
ALG12, UBAP2L, IRS2, CCM2, GPHRA, MZF1, PI4KB, RBM12B, STX4, TLE4, MTRNR2L1, OGA, PATZ1, NFKBIB, JMY, HNRNPA1, TRIB1, ASCC2, HDGF, MACIR, PIK3CA, OR8A1, PAN2, VPS16, DPPA2,
PIP5K1A, PFAS, SCAF8, EHMT2, FURIN, ENSA, UAP1, SRSF5, TTC14, CHUK, MYB, CS, TEF, YWHAB, FEM1A, NPIPB6, TRIP6, PAXIP1, USP17L5, MCM10, ZNF384, ANKRD17, ARID2, SMARCA5, CDV3,
FEM1B, UBE2Q1, IDH3A, KRTAP10-1, NFKB1, OR2A1, SLX4, ENY2, ERCC8, ACD, CIT, BRD1, TBC1D22B, TBC1D29P, EPC2, ZC3H4, CNBP, AKIRIN1, USHBP1, SLC25A28, LUC7L2, MED27, ATP6V0E1, PAICS, RBM15,
CHRNG, MEN1, TPK1, PRKAG1, DOLPP1, H1-4, UFSP2, FAM91A1, SLAMF9, TADA1, LUZP1, XBP1, TRIM28, CCDC78, MAP3K6, SAP130, STX12, UPF3A, NR0B2, KDM1A, SUPT7L, HS6ST1, PRKAA1, ARPP19, STXBP3,
CEP350, DPM3, ATF6B, LST1, JUNB, LEMD3, BAMBI, GPC2, TIMM8B, ATXN2L, EIF4EBP1, CNPY2, GLRX3, BRD8, UBE2J2, H2BC21, ATN1, KIF18B, IDE, MAPKAPK2, ATP6V0D1, GADD45B, EPSTI1, COP1, EPC1,
SUPT20H, HDAC2, ASH2L, CTU1, ODR4, CELF1, MSL1, ABHD16A, CCNC, NGLY1, CASZ1, NDUFB3, DHX29, FBXW11, CSDE1, CDC25B, DLGAP5, LSM10, CPD, POU2AF1, TMEM131, EDEM2, PPIAL4D, EHMT1, ATXN7L3,
PCIF1, AZIN1, PAN3, CTDNEP1, KDSR, SLTM, IKBKB, ABT1, SLC39A10, DPH5, YWHAZ, RHEBL1, CR1L, PSAT1, CUL7, DET1, ADNP, MXRA7, USP19, DROSHA, SLC4A7, SP2, MAPK1, C19orf44, DPM1,
ANXA9, OGDH, H2BC15, RAF1, APC, PPCDC, ATP5MK, CDK12, LCE3A, ANKS6, DDRGK1, ARF6, PRDM1, MAPKAPK5, HSP90AB1, SMG8, LCE1E, MAPKAP1, YTHDF2, BRD2, VPS52, RELB, ZDHHC7, DPPA3, SH3GL1,
MED13L, OR2T33, BRAF, MEAF6, DMXL1, UBE4B, IKZF3, ABCG1, DCXR, GPR137, IRF4, CTBP2, AIF1, MED24, OGFOD1, MED15, ZC3H11A, CHD7, CCDC6, SRRD, WDR83OS, GCSH, ERCC6, FAF1, SPDYE1,
MCRS1, SPTSSA, DPH1, SYVN1, BCCIP, FLII, BCL2, GTF2I, KBTBD2, GPATCH8, ATIC, PSMD9, RPRD2, CDK4, IRF2, NBPF15, RBSN, SMG9, DAXX, SLC38A2, DNAJB11, DPF2, MORF4L1, UGP2, UBE2G1,
TIPRL, BPTF, IGF1R, VPS45, EED, WASHC3, DERL2, RNF115, CREBBP, SAP30, SLC35G6, RER1, CEP55, CASC3, H2BC12, PPP1R14B, ARPC2, NFYA, FPGS, DDI2, RANBP3, PFDN4, RPL26L1, HNRNPA0, SGPL1,
MICB, FBXO42, TBP, ULK1, SLX9, SUDS3, RELA, ARHGAP45, HCRTR1, CAB39, UBXN7, PDZK1IP1, RABGEF1, KAT2A, NFATC2IP, BIRC6, EP300, ATP1B3, ZNF469, SEC23B, SMCR8, LIN54, CLK3
